Relations of Homo sapiens PPFIA3 in curated interaction databases, through Pathway Commons

PPFIA3 interacts with BRK1 (BioGRID) [PMID 33961781]; BRPF3 (BioGRID) [PMID 31753913]; BTNL9 (BioGRID) [PMID 33961781]; CAST (HPRD) [PMID 12923177]; CBY2 (IntAct/BioGRID) [PMID 32296183]; CFAP263 (BioGRID) [PMID 33961781]; CNKSR1 (BioGRID) [PMID 34187934]; DISC1 (IntAct/BioGRID) [PMID 32296183]; EMILIN1 (IntAct/BioGRID) [PMID 28514442, 33961781]; ERC2 (BIND/BioGRID) [PMID 12923177]; GIT1 (BIND/BioGRID/HPRD) [PMID 12923177]; GPS2 (IntAct/BioGRID) [PMID 26186194, 28514442, 33961781]; LNX1 (BioGRID) [PMID 29121065]; MAPT (IntAct) [PMID 35063084]; MED4 (BioGRID) [PMID 33961781]; NR3C1 (BioGRID) [PMID 31182584]; PIK3R1 (IntAct) [PMID 17474147]; PINK1 (BioGRID) [PMID 31300519]; PPFIA1 (BioGRID/HPRD) [PMID 9624153]; PPFIA2 (BioGRID/HPRD) [PMID 9624153]; PPFIBP1 (BioGRID/HPRD) [PMID 9624153]; PPFIBP2 (HPRD) [PMID 9624153]; PPP1R13B (IntAct/BioGRID) [PMID 32296183]; PPP2CA (IntAct/BioGRID) [PMID 18782753, 27880917, 28330616, 35271311]; PPP2CB (IntAct/BioGRID) [PMID 26496610, 27880917, 33961781].
PPFIA3 interacts with PPP2R1A (IntAct/BioGRID) [PMID 23443559, 28330616, 33961781]; PTPRD (BioGRID/HPRD) [PMID 9624153]; PTPRF (BioGRID/HPRD) [PMID 9624153]; PTPRS (BioGRID/HPRD) [PMID 9624153]; PTPRU (HPRD) [PMID 9624153]; RAB3IL1 (IntAct/BioGRID) [PMID 26186194, 28514442, 33961781]; RNF123 (BioGRID) [PMID 29676528]; S100A10 (IntAct/BioGRID) [PMID 30021884]; SORBS3 (IntAct/BioGRID) [PMID 32296183]; TFIP11 (IntAct/BioGRID) [PMID 32296183]; TPGS1 (BioGRID) [PMID 33961781]; TRIM25 (BioGRID) [PMID 29117863]; TULP3 (BioGRID) [PMID 33187986]; WASF3 (HPRD) [PMID 12923177].